Organism: Homo sapiens
Source: Harmonizome dataset Pathway Commons Protein-Protein Interactions
Set type: interacting protein
Association: protein-protein associations from low-throughput or high-throughput protein-protein interaction data
Measurement: association by data aggregation

Genes (73):
- AR (androgen receptor)
- ATM (ATM serine/threonine kinase)
- ATXN1 (ataxin 1)
- ATXN1L (ataxin 1 like)
- CASP3 (caspase 3)
- CDK1 (cyclin dependent kinase 1)
- CDK8 (cyclin dependent kinase 8)
- CREB1 (cAMP responsive element binding protein 1)
- CREBBP (CREB binding lysine acetyltransferase)
- DHCR24 (24-dehydrocholesterol reductase)
- EGF (epidermal growth factor)
- EP300 (EP300 lysine acetyltransferase)
- ERLIN2 (ER lipid raft associated 2)
- ESR1 (estrogen receptor 1)
- ESR2 (estrogen receptor 2)
- FBXW7 (F-box and WD repeat domain containing 7)
- GCN1 (GCN1 activator of EIF2AK4)
- GSK3B (glycogen synthase kinase 3 beta)
- HDAC9 (histone deacetylase 9)
- HNF4A (hepatocyte nuclear factor 4 alpha)
- HSP90AA1 (heat shock protein 90 alpha family class A member 1)
- HSP90AB1 (heat shock protein 90 alpha family class B member 1)
- ID3 (inhibitor of DNA binding 3)
- INSIG1 (insulin induced gene 1)
- INSIG2 (insulin induced gene 2)
- KAT2A (lysine acetyltransferase 2A)
- KAT2B (lysine acetyltransferase 2B)
- KLF13 (KLF transcription factor 13)
- LMNA (lamin A/C)
- MAPK1 (mitogen-activated protein kinase 1)
- MAPK3 (mitogen-activated protein kinase 3)
- MAX (MYC associated transcriptional regulator X)
- MBTPS1 (membrane bound transcription factor peptidase, site 1)
- MBTPS2 (membrane bound transcription factor peptidase, site 2)
- MED1 (mediator complex subunit 1)
- MED12 (mediator complex subunit 12)
- MED13 (mediator complex subunit 13)
- MED14 (mediator complex subunit 14)
- MED15 (mediator complex subunit 15)
- MED17 (mediator complex subunit 17)
- MED21 (mediator complex subunit 21)
- MED23 (mediator complex subunit 23)
- MED24 (mediator complex subunit 24)
- MED25 (mediator complex subunit 25)
- MED26 (mediator complex subunit 26)
- MED6 (mediator complex subunit 6)
- MED7 (mediator complex subunit 7)
- MLST8 (MTOR associated protein MLST8)
- MTOR (mechanistic target of rapamycin kinase)
- MYB (MYB proto-oncogene, transcription factor)
- NR0B1 (nuclear receptor subfamily 0 group B member 1)
- PRKACA (protein kinase cAMP-activated catalytic subunit alpha)
- RPS27A (ribosomal protein S27a)
- RPTOR (regulatory associated protein of MTOR complex 1)
- RUVBL2 (RuvB like AAA ATPase 2)
- SCAP (SREBF chaperone)
- SIRT1 (sirtuin 1)
- SMARCD3 (SWI/SNF related BAF chromatin remodeling complex subunit D3)
- SP1 (Sp1 transcription factor)
- SREBF2 (sterol regulatory element binding transcription factor 2)
- SUMO1 (small ubiquitin like modifier 1)
- SUMO2 (small ubiquitin like modifier 2)
- TADA2B (transcriptional adaptor 2B)
- TADA3 (transcriptional adaptor 3)
- TP53 (tumor protein p53)
- TRRAP (transformation/transcription domain associated protein)
- TWIST2 (twist family bHLH transcription factor 2)
- UBC (ubiquitin C)
- UBE2I (ubiquitin conjugating enzyme E2 I)
- USF1 (upstream transcription factor 1)
- YY1 (YY1 transcription factor)
- ZBTB7A (zinc finger and BTB domain containing 7A)
- ZBTB7C (zinc finger and BTB domain containing 7C)

Gene list: SREBF1
sterol regulatory element binding transcription factor 1. This gene encodes a transcription factor that binds to the sterol regulatory element-1 (SRE1), which is a decamer flanking the low density lipoprotein receptor gene and some genes involved in sterol biosynthesis. The protein is synthesized as a precursor that is attached to the nuclear membrane and endoplasmic reticulum. Following cleavage, the mature protein translocates to the nucleus and activates transcription by binding to the SRE1. Sterols inhibit the cleavage of the precursor, and the mature nuclear form is rapidly catabolized, thereby reducing transcription. The protein is a member of the basic helix-loop-helix-leucine zipper (bHLH-Zip) transcription factor family. This gene is located within the Smith-Magenis syndrome region on chromosome 17. Two transcript variants encoding different isoforms have been found for this gene. [provided by RefSeq, Jul 2008] (NCBI Entrez Gene Database, 6720)
Link: http://www.ncbi.nlm.nih.gov/gene/6720
